Organism: Rattus norvegicus
Source: Alliance of Genome Resources disease annotations
Evidence codes: IEA electronic annotation

Associated genes (1):
- Pitx3 (paired-like homeodomain 3): implicated via orthology, IEA based on PITX3 (Hsa)

Disease: anterior segment dysgenesis 1
An anterior segment dysgenesis that has material basis in heterozygous mutation in the PITX3 gene on chromosome 10q24.
Identifier: DOID:0080606
Synonyms: ANTERIOR SEGMENT DYSGENESIS 1, MULTIPLE SUBTYPES; ASGD1
Parent terms: is a autosomal dominant disease; is a anterior segment dysgenesis
